microRNA set: neural plate pattern specification (GO:0060896)
Species: Mus musculus
Database: miEAA, GO Annotations indirect mature

microRNAs (7):
mmu-miR-122-5p, mmu-let-7b-5p, mmu-miR-26a-5p, mmu-miR-324-3p, mmu-miR-15a-5p, mmu-miR-503-5p, mmu-miR-27a-3p
